Organism: Rattus norvegicus
Source: Rat Genome Database disease ontology annotations
Evidence codes: ISO sequence orthology

Genes annotated directly (2):
- Bmp7 (bone morphogenetic protein 7): ISO from ClinVar PMID:28492532
- Cited2 (Cbp/p300 interacting transactivator with ED-rich tail 2): ISO from OMIM; ISO from ClinVar PMID:25741868

Disease: atrial heart septal defect 8
An atrial heart septal defect that has material basis in heterozygous mutation in the CITED2 gene on chromosome 6q23.3.
Identifier: DOID:0110113
Synonyms: ASD8; atrial septal defect 8
Parent terms: is a autosomal dominant disease; is a atrial heart septal defect
